Organism: Homo sapiens
Source: Harmonizome dataset GO Biological Process Annotations
Set type: biological process
Association: gene-biological process associations from curated gene annotations
Measurement: association by literature curation

Genes (23):
- ATP8A2 (ATPase phospholipid transporting 8A2)
- CCDC78 (coiled-coil domain containing 78)
- CHRNA1 (cholinergic receptor nicotinic alpha 1 subunit)
- CHRNB1 (cholinergic receptor nicotinic beta 1 subunit)
- CHRND (cholinergic receptor nicotinic delta subunit)
- CHUK (component of inhibitor of nuclear factor kappa B kinase complex)
- GAA (alpha glucosidase)
- HOMER1 (homer scaffold protein 1)
- JSRP1 (junctional sarcoplasmic reticulum protein 1)
- MB (myoglobin)
- MYH14 (myosin heavy chain 14)
- MYH3 (myosin heavy chain 3)
- MYH8 (myosin heavy chain 8)
- RCSD1 (RCSD domain containing 1)
- RPS6KB1 (ribosomal protein S6 kinase B1)
- STAC3 (SH3 and cysteine rich domain 3)
- TCAP (titin-cap)
- TNF (tumor necrosis factor)
- TNNC1 (troponin C1, slow skeletal and cardiac type)
- TNNC2 (troponin C2, fast skeletal type)
- TNNI2 (troponin I2, fast skeletal type)
- TNNT1 (troponin T1, slow skeletal type)
- TNNT3 (troponin T3, fast skeletal type)

Gene list: skeletal muscle contraction
A process in which force is generated within skeletal muscle tissue, resulting in a change in muscle geometry. Force generation involves a chemo-mechanical energy conversion step that is carried out by the actin/myosin complex activity, which generates force through ATP hydrolysis. In the skeletal muscle, the muscle contraction takes advantage of an ordered sarcomeric structure and in most cases it is under voluntary control. (Gene Ontology, GO_0003009)
Link: http://amigo.geneontology.org/amigo/term/GO:0003009
